Transcription factor: ZNF626 (zinc finger protein 626)
Species: Homo sapiens
Database: ChEA3 tissue library, colon
Content: genes co-expressed with the factor in samples of this tissue

Co-expressed genes (300):
SCRG1, EML6, SLC1A6, MCF2L2, TCAF2, FBXO15, GLB1L3, BTBD7P1, ERVW-1, ZNF493, CFAP221, TOGARAM2, GPR137C, PCDHA4, ZKSCAN3, SULT1C5P, ZNF99, NXNL2, AP003068.18, CFAP69, FGF13, SLC7A14, CASP14, ZYG11A, SPTLC3,
KIR3DX1, KLRD1, TEX35, CFAP251, KIF6, ZNF542P, ZC3H11D, CTCFL, PLEKHD1, RPS4XP5, C2orf92, KCNA7, CCDC144A, CACNA1A, ZNF780A, ZNF826P, MAGI2, CNDP1, CLLU1, BSND, LCMT2, TBC1D7, SPATA6L, CCDC169, OPRM1,
C12orf60, CLN5, GALR1, SSTR2, LINC02898, TRAPPC3L, GTF2IP7, PKD1L2, CACNB4, CTD-2554C21.2, ZNF667, CDK4P1, SLITRK5, GOLGA8IP, PINLYP, PRDM14, RP5-1000K24.2, NEGR1, YWHAQP5, RILPL1, EFCAB6, ADAM32, SRARP, MGAT4C, RP11-484L7.1,
CYP46A1, ZFP42, DRC8, KCNH5, XKR5, RP11-484L7.2, UNC13C, TTC7B, CYB5R5, PDE11A, SNTG1, PPP5D1P, ST8SIA5, PGBD2, PGBD4, L2HGDH, TMPRSS11B, ZNF471, CCL16, ADGRD2, TMEM213, SLFN12L, ZNF225, UNC45B, KIN,
WHAMMP2, SRD5A1, EPPIN, ZNF445, OR4A49P, RGSL1, CD300LD, ZNF382, LCLAT1, ZNF716, AP002962.1, GRM6, HNRNPA1P54, TMC2, SLC24A2, SLC22A2, DNMT3A, ZNF568, DYNAP, CCDC30, SV2B, PLA2G2C, RP11-453N18.1, HTN1, MTCO3P21,
ZNF419, CYP4F8, ZNF333, ANKRD7, TECRL, TNFRSF9, HTRA4, SLC19A4P, GRM1, C2orf81, ADAMTS16, ASPA, CTD-2062F14.2, RP11-44F14.1, ZNF891, GLIPR1L2, NTRK3, ZNF37BP, AGBL1, ZNF480, PATE2, LDHAL6CP, ATP5F1AP10, OLA1P3, PARP15,
CCDC122, AP006285.1, AP006285.2, TIGD1, GBP1P1, PLA2G4D, POTEC, SEC14L6, TTC34, FAM228B, FBXO48, TMEM78, RP11-58E21.1, CYP17A1, PCDH15, ANKRD18B, CPAMD8, RP11-99A14.1, MORN3, CSMD3, RHD, LMOD3, MTRFR, FRRS1L, HRH4,
ARHGAP28, MPPED2, RP11-583F2.1, KCNB1, RP11-402K9.1, IQCF3, TPTEP1, AC008072.1, A2ML1, ZSCAN30, NPFFR1, GPR26, TPH2, AC008132.13, AKR1B15, TCTN1, EFHC1, C2CD3, TPRXL, CTD-2206N4.4, KARS1P3, RP11-597G23.1, ANKRD20A3P, RP11-574M7.1, GYG2P1,
VWA5B1, CACNG8, CNR2, KCNV1, SLC25A45, RP11-386I23.1, USP8, RP11-354K4.1, CHRNB4, POU5F2, RP11-624J6.2, CYP1A2, ATAD3C, CDH7, SCD5, TPTE2P2, SFT2D3, ZFP82, METTL6, SLC36A3, TRMT9B, INTU, RBM22P2, STK31, FGF12,
ZDHHC15, ANKRD30A, LRTM3, CFAP107, ANKRD20A8P, RP5-859M6.1, CCDC38, ORC6, ZNF527, TP63, ADCY2, ZNF675, DSCAM, ETFBKMT, DENND2C, RP11-451G4.2, OR7D2, AC004076.7, SLC47A1, GNRHR2, CFL1P1, FYB2, NANOG, NOS2P3, AC063976.7,
KLF8, UNC80, RP11-358L22.2, ZNF233, PRND, CIMIP5, GRM7, RP11-169L17.3, KCNMB3, KYNU, FAM47E, TRPM8, ZNF835, AVL9, CRPPA, NABP1, CCDC144BP, OR11A1, RP11-809N15.3, ZIK1P1, RP11-462B18.1, APELA, SAG, AC000367.1, BEND2,
SYNE1, SV2C, FAM153B, ACBD7, SLC4A8, RP1-217P22.2, ZNHIT3, STRC, CFAP74, MYO15A, PCDHB16, PABPC1P11, EFCAB12, AOX3P, AP4S1, ZNF562, ANKRD20A19P, SCN3B, LRRC69, RDH16, NFX1, DELEC1, CTB-167G5.6, GCSAML, RP11-454P7.3
